# ZNF750 (zinc finger protein 750)

Organism: Homo sapiens
Source: ChEA3 tissue library, innate immunity
Content: genes co-expressed with the factor in samples of this tissue

Co-expressed genes (300):
RP5-867C24.1 RP11-548K12.6 RSU1P2 RP1-228P16.7 RP11-809N8.5 RP11-180P8.5 SLC25A14 RP11-401E9.3 RP11-417N10.3 RPL34P22 RP11-392O18.2 ELMO2P1 RP11-624D20.1 MRPS18BP2 OSTCP8 RP11-641C17.3 RP11-536P16.5 MAGEA8 CBLL2 RP11-708L7.9 OR7E102P RP11-349G13.3 RP11-639F1.3 RP11-116B19.2 RP11-763B22.11
GTSF1L RBPJP6 AC069063.2 BDP1P RP11-1006G14.3 AC008427.2 NDUFA5P11 COX6CP17 RP11-239C9.1 SNRPGP5 AC009237.8 MRPL49P1 RP11-298C3.2 RP1-300I2.2 TMEM225 RP11-248J23.7 RP11-479O9.3 ATP5PDP4 LL0XNC01-221F2.2 RP11-209A2.1 RPS13P2 AC092610.12 CTD-2562G15.2 ODCP BPIFC
SERINC4 IGLV1-44 HMGN2P31 TUFMP1 LINGO4 RP11-1275J23.3 H3P16 PHB1P19 CUBNP3 FRMPD2 TDRD15 UBE2V2P2 KRT18P40 RP11-54F2.1 RPS3AP33 ZNF123P FBXO27 RP11-928F19.3 COX5BP8 AC018442.1 RP11-90P5.1 RP11-32P22.1 MS4A8 CTD-2272D18.2 YWHAEP3
RP5-827A12.2 ZNF611 RP11-120I21.3 RP11-613H2.1 CHAT AF121897.4 RP11-627K11.3 RARRES2P10 ZNF652P1 AC007327.6 RP11-169K19.1 LL22NC03-84E4.13 AC006499.3 OR1N2 RP11-813P10.1 RANP8 RP11-98H4.4 AC125238.3 BNIP3P10 RP11-810H18.1 CARD18 MKS1 TAS2R40 STX8P1 KCNJ18
RP11-556O9.4 OR11J5P KRT8P15 HSPE1P11 DNAJC19P4 C11orf16 RP11-294C11.10 ERVV-2 CFAP57 TRBV8-2 PPY RPS21P1 RP11-471L13.3 RPL12P11 ERICH5 GTF2IP23 RP11-152C15.1 AC069513.1 AC006539.2 ART2P MRAP PPP1R12BP1 RP11-57C19.6 CENPVL1 RP11-141O19.1
TAS2R31 RP11-758G22.2 EEFSEC RNF207 CTC-329H14.1 CDC50B PPIAP16 CFAP20DC CT476828.11 CT476828.22 LAMTOR5P1 RP11-137N23.1 RP11-665C16.1 RP11-606M12.1 RP11-819M15.1 GRK6P1 LCTL ZNF573 TRGJP1 PTTG2 SIM1 TRAJ60 ENO4 RP11-324J13.3 SPDYE8
XXBAC-B562F10.11 SPMAP2 SRP68P2 EIF4EP1 PDZK1P1 HMGN2P11 RPL13P4 FDXACB1 KRT8P44 RP11-435F17.3 CTD-2345M20.2 CYCSP42 KRT8P26 OSTCP1 TUBA3D ZNF80 RP11-55J15.2 RAD51AP1P1 ZNF19 AP1B1P1 XCR1 RP11-48B14.1 IQCH RP11-83M16.3 BTF3P13
DOCK9 RP5-1193P9.4 RP13-638C3.6 CTD-2244C20.1 RP11-529J17.1 RP11-359H3.1 CLEC18A TLCD4-RWDD3 ELOA3DP OCLN ZNF676 GS1-257G1.1 CTB-31N19.2 AC016753.1 LCN15 HMGB3P15 GTF2IP11 AC009022.1 SPANXB1 ZIM3 MAP2K1P1 GPRC6A MTCYBP3 AC213203.1 UBE2V1P1
FDPSP7 RP1-149A16.16 RP11-130L8.3 RP5-1099D15.1 GUCA1B NRN1L CETP RFTN1P1 OR2G2 RPS3AP47 LHX6 RP3-348I23.3 AC135999.2 OR13C4 C12orf43 RP11-373D7.1 NUTM2HP ZFP82 DEFT1P KB-1582A10.2 RP1-276J11.3 RP11-574M7.1 AC134915.1 ZSCAN9 TTTY25P
AC073091.2 LSM6P2 RP11-132E11.4 RP11-472E5.3 KRTAP20-4 MTND4LP20 GU182357.6 PRAMEF6 RP11-61D1.2 IGHV8-51-1 POU5F1P2 RPS29P13 MTATP6P13 RASGEF1C SERBP1P2 TPMTP3 RP11-204E4.4 RP11-1325J9.1 OR4A1P RP11-466C23.5 VDAC1P4 RP11-432M8.1 MTCYBP12 NDUFA5P7 MTND4LP1
SLC6A21P AMZ2P2 RP11-266I3.8 RP11-163O19.16 RPL5P17 MTND6P12 OR51G2 RP4-663N10.3 AC006326.3 HNRNPA1P55 VTA1P1 APOH ELOCP11 ELOCP16 RP11-1030E3.2 RP11-12N13.1 NHLRC1 AC005040.3 RPL23AP46 DUTP5 RARRES2P5 ATP5MC1P8 KRTAP9-3 TP53TG3 RP11-56O18.1
RNASE12 MOB1AP2 ELK2BP VN1R53P RP11-235G24.2 RP11-162D9.1 RP11-144A16.3 OR5P3 PSMD8P1 RPL5P4 RP11-40A7.2 RPL31P40 OR7A11P CDC27P2 RP11-454L9.2 RBMY2JP RP11-468N14.5 RPL10P5 OR10R2 SNRPGP13 OR10D3 MTCO1P44 SPPL2C ZDHHC20P2 CTA-444M12.3
